Arbuscule
Homo sapiens, Harmonizome dataset COMPARTMENTS Text-mining Protein Localization Evidence Scores 2025

Highly branched symbiont haustoria within host root cortex cells, responsible for nutrient exchange. (Gene Ontology, GO_0085041)

Link: http://amigo.geneontology.org/amigo/term/GO:0085041
Set type: cellular component
Association: protein-cellular component associations from automated text-mining of biomedical literature
Measurement: association by text-mining

Genes (839):
SLC15A4, MYC, PRODH, MYB, RUNX3, APEX1, DLK2, NUP85, ALDH18A1, VPS4B, TXK, SLC11A1, MLEC, EEF1A2, IGSF9, SH2D3A, MTR, KARS1, ZNF346, MT1E, GUSB, EEF1A1, CALM3, CBX1, HBS1L,
SP7, SLC20A1, TCF20, GPS2, NUP133, SLC50A1, FBF1, BCKDHA, ACE, POLR2A, AGO1, ERH, LACC1, CALML3, SKP1, STK24, CALML6, CALML4, ZBTB25, CALML5, POLR2B, SFRP4, PXDN, PXDNL, PPP3R2,
GLO1, MND1, CHRM2, CHIT1, NFYA, LOX, CHORDC1, GGPS1, TNFRSF10B, XPR1, OTUB1, OTUB2, TMEM201, NLRX1, ASMT, PPIG, TCF15, TRNT1, CHIA, PSMD5, HPGDS, ALDH4A1, GSR, GDPGP1, LAX1,
PPA1, AANAT, PRH1, TBL1X, PRH2, TMEM37, ITK, SLC26A2, NFYB, AGL, PRTN3, EXOC7, RTP1, DICER1, MILR1, TPD52L1, GADD45G, TEF, DNAJB1, GCDH, GLUL, TFAP2A, OAT, NFYC, EMG1,
HAGH, CUL1, HMGCR, HSPB6, ATP12A, NAA15, TFF3, SPX, ATP4A, ANXA8L1, SLC31A2, HMGA1, SLC39A1, PRUNE1, ZNF77, NINJ1, NIN, SNRK, EBF3, SLCO6A1, NIT2, PCDHB16, ANKRD49, FHDC1, CTDSP2,
EXOC8, KDELR1, GNPDA2, TXNL4B, HNF1A, GPX3, LOC102724560, ATAT1, SLC35A2, HSPA4, GPX7, GPX6, LINS1, GPX8, FDFT1, TRIT1, PLS1, GAPDH, SLC13A1, GPX2, GPX5, GGH, LRP5, SCPEP1, ADCY10,
FDPS, KLK15, AGO4, SEH1L, ARHGAP9, OPN1LW, SOS1, NIFK, CYP51A1, PHGDH, SP3, KLK4, MATK, H2BC21, PNMA2, DNAH8, DUSP11, CDKL4, TMBIM6, RAI1, PCDHGA5, NCKAP1, AMY1B, AMY2B, OGA,
CASTOR2, SEC13, ANK1, GIN1, CTDSPL, MMP10, GTPBP1, SHC2, AGO2, TSLIG1, ASNS, WDR44, AMY2A, AMN1, DR1, HSPD1, HSP90AB1, SNRNP27, OXSM, SP100, SLC25A21, MVK, GADL1, TCL1B, PIWIL4,
MAPK4, PHPT1, CES1, TGFBI, PIWIL1, ANK2, PMEPA1, GP6, NPR1, GOLPH3, PRAM1, GUF1, ITPK1, ABCA3, CDKL1, P4HB, FAM20C, MAG, AGMAT, CHD7, ADH5, MISP, PPP1R3A, LIPM, UTP23,
NLRC3, HSP90AA1, GLRX, SQLE, TECR, SLC37A3, HSD17B8, ETF1, ANK3, SCD, RAD51, TMPRSS11D, HAL, H6PD, SLC31A1, PAN3, SYMPK, CCNL2, SLC6A7, MAPK6, HAAO, MRFAP1, KIN, PYCR1, ZNF347,
F11R, TXN2, PMEL, RBMS1, SLC48A1, CSE1L, ENSA, BTAF1, AQP2, AREL1, PYDC1, SLC1A5, FLOT2, NOC2L, STRADA, ACOX1, SMARCA2, AK5, YBX1, CDKL3, BPNT1, EEF2, NDUFAB1, NUP160, BBX,
RBL2, MED25, ATP6AP1, CHMP2A, EEF2KMT, PHKA1, XPO6, SLC2A5, CLPB, TMEM131, CORO1C, PGK2, DAD1, AQP3, GDPD2, KRT76, EXOC3, NOA1, PGLYRP1, LAP3, S100A10, MSRB2, OARD1, ENOPH1, ALPG,
EBF1, CD300LD, CCDC80, SLC13A4, DACT1, AOC1, GNPDA1, CTBS, DEGS2, ITFG1, MMP11, TRO, BRD1, PNMA1, SLC15A3, IPPK, R3HCC1L, GIPC1, GLS2, DHRS2, CAMTA1, EDF1, ZAR1, TREH, MBOAT2,
PMP22, CS, RACK1, PERM1, CFH, ZKSCAN7, SMG8, H2AC20, AP2A1, H2AC19, REEP5, PEBP4, CALR, PFAS, MVD, LHCGR, SLC26A3, CD302, SLC39A6, CA6, HTD2, VCX, IRF6, BCO2, NCKAP1L,
EXOC1, PRND, CAMLG, SMG9, NIT1, HIVEP2, PAPSS1, BABAM2, CTNNA2, SHMT2, PPP3R1, CHIC1, SUCLG2, AASS, DUSP28, ALPP, GABARAPL2, CHGA, PCSK1N, DEFB103A, GAPDHS, ENY2, BBOX1, GUCY2C, TCF19,
NPIPA2, SERPINA3, API5, CSN1S1, PLPP2, RGS11, STKLD1, SLC30A1, SP6, AZIN2, GRID2, AREG, AOX1, CLTCL1, SHMT1, TRIM44, PAPSS2, FEN1, RIC1, HACD3, ALPL, SMAD4, RHAG, SLC39A7, ESYT3,
TPSAB1, PRSS58, EXOC2, EXOC6, SLC39A13, PHF12, MAT1A, REC8, RSPH3, ACO1, GSX1, PKM, CAMTA2, CDCA7L, QRSL1, GDPD4, AGTRAP, YIF1A, ACAD10, PSKH2, ABCC1, EXOC5, CPT2, SMARCA4, ISYNA1,
CD36, ERC2, TNFSF18, TNFRSF6B, LAMTOR5, GH2, INS, PGK1, UGP2, FAT1, ACMSD, OSTF1, SLC20A2, EBF2, EVC, TNFSF15, PIK3C2A, GABARAPL1, ARG2, UBL4A, LIM2, PCSK5, SLC38A5, ANXA1, TMEM11,
TYR, MGAM, NTSR1, ETFA, BIN2, ACAA1, CD1E, POTEF, NEMF, MAPK3, SEC14L2, SPATA12, PTGDR, ALG11, EDC4, UGT2B11, CA5A, MOGAT3, MAP3K1, UGT2B28, ELP6, FANCD2, UGT2A3, TUB, PCDHB11,
UGT2B10, UGT2A2, SPO11, YKT6, EXOSC1, CAMK2G, PF4, KEL, UGT1A5, MED18, MAT2A, EXOC4, CPOX, PPAN-P2RY11, HAO1, AIG1, PMAIP1, CTRB1, NUCB1, CABP1, SYCP2, RAP2A, TEX2, FRZB, NUP43,
PRKCSH, MPEG1, NR2C2, GNS, NBPF10, PLPP3, FECH, GALM, CLPP, SLC25A18, SPINT2, PNLDC1, LRBA, PHOSPHO2, CLYBL, ASAH2, MUC5B, GBE1, ARF5, REXO4, UGT2B4, PROC, UGT1A3, GATD3, GDF15,
RBM8A, NFIX, GNB5, ACOX3, LSM7, HDAC9, UGT2B15, HAPLN1, COMT, GTF2A2, FRK, H3C13, REM1, UBASH3B, ARMCX4, UGT2B17, STX18, DYNC1I2, LIPI, GBA1, UBE2Z, GTPBP4, RNPEP, H3-3B, RNASEH1,
ESS2, CAMK4, ARF3, AHCTF1, ADCY4, ABCB1, CDC42EP5, FKBP1C, MTERF1, DROSHA, AOC3, NUP107, LSM4, RMND5A, METTL25B, PTP4A2, TPT1, ABI1, ABCC10, TMIGD3, NUP37, LGALS4, AGFG1, UGT3A2, S100A6,
H3-7, H3-5, TOP1, ELP2, H3-4, UGT1A9, FCER2, SIX1, RGS21, PCDHA10, SNRNP70, MDH2, H3C7, IDH1, UGT3A1, PPP4C, VMA21, AK4, NAPSA, FA2H, RAN, ARL14, RSU1, CMIP, MECOM,
MAP3K4, CAP1, WIPI1, WDR91, SULT1C3, UGT2B7, NEUROD4, MSH5, DEGS1, SPCS3, TTC1, CSTL1, DNAJA2, MATN3, CBX8, CD151, IDI2, REL, TSTD1, TPI1, ST8SIA4, PREB, SIDT1, RECK, ACP4,
BCR, AKT1, GAS2, GAMT, LGALS13, CUL3, DPPA2, MAP1LC3B2, H4C7, SGIP1, OPN1MW3, BCL11B, RGS8, IDH2, PIF1, CERK, RGS20, RGS17, JUN, LIAS, ATP6V0A2, SERINC5, TAC4, BHLHA9, RTCA,
CASTOR1, LBR, POFUT1, NADK, PEX14, GAS1, GP2, MADD, HSD17B12, SC5D, YIPF2, GLIS3, ACSL5, HAT1, SULT1B1, TINF2, TERF1, H4C15, SULT1C4, PDCD11, SLC3A1, KLK11, RPS2, MUL1, RAB5A,
H2BC17, PPA2, DET1, MT2A, CTRL, BANF1, STRIP1, WDR26, CRISP1, CD1B, GATM, STX5, CD2, MMP3, NAGA, RGS18, SERPINF2, PDS5B, MAP2K2, CLTC, KHDRBS3, MEP1B, RGS12, XYLT1, DZIP3,
WAS, H2BC4, SLC25A3, HMGXB3, NOX1, CRISP2, VPS51, H2BC5, SPTB, NKRF, SIX6, ASS1, CTSA, PLA2G1B, NOAZFP, RGS10, CXCL11, ATP5IF1, MSH4, ASPN, ROS1, RCC1, ADCY8, GPSM3, HRC,
RGS6, HSPE1, VTI1B, SUGP1, DCDC2, RPE65, NTHL1, INPP5A, SOS2, PFDN1, SUB1, PNMA3, FCF1, MATN1, HACL2, F8, LY96, RGS5, ESYT1, SF3B4, SLC36A3, SHB, GRAP2, KRT12, RGS16,
JPH3, HAND1, FRRS1L, CRISP3, PPP1R21, RGS7, HLA-DRB5, CHIC2, TBPL1, EPC1, PEPD, RTL6, TOX4, PAICS, GATB, SV2C, TKT, MPST, ENPP1, ERN2, KCNF1, ABI2, MPZ, PEAK3, ADM5,
AMFR, GYG1, CTRB2, TAS2R39, CALM2, BET1, PFDN2, TUBB, TTR, SNRPA1, CCL1, LOXL4, CYP2C18, PIP4K2A, TOP3A, DYNLT1, ACO2, FAR1, PTPN22, CXCL9, LMBRD1, RGS19, ARSL, ALDH7A1, EN2,
PIGM, ATG3, PIKFYVE, NPL, CIRBP, ACSL6, TBXAS1, PRPH2, KLK10, H2BK1, BCO1, RPL12, ADGRL2, H2BC12L, CSPP1, H2BW2, H2BW1, SLC38A2, HOXC6, NUDT15, H2BC13, CLEC7A, RPIA, KLF6, MCIDAS,
CD1C, H2BC18, H2BC9, EPHA3, H2BC26, H2BC14, PNLIP, RHCE, LSG1, STARD13, TMEM176B, BCCIP, SAGE1, H2BC15
